GO term: response to xenobiotic stimulus
Species: Saccharomyces cerevisiae S288C
Database: Gene Ontology annotations
Description: Any process that results in a change in state or activity of a cell or an organism (in terms of movement, secretion, enzyme production, gene expression, etc.) as a result of a stimulus from a xenobiotic, a compound foreign to the organism exposed to it. It may be synthesized by another organism (like ampicilin) or it can be a synthetic chemical.
Identifier: GO:0009410
Parent terms: is a response to chemical
Child terms with annotated genes: cellular response to xenobiotic stimulus (10)
Aspect: biological process
Evidence codes: HMP high-throughput mutant phenotype; IBA biological aspect of ancestor; IDA direct assay; IEA electronic annotation; IGI genetic interaction; IMP mutant phenotype

Genes annotated directly (17):
- AAN1 (Aan1p): involved in, HMP PMID:16121259
- AFG2 (AAA family ATPase AFG2): involved in, IMP PMID:9341149
- CIN5 (Cin5p): involved in, IMP PMID:11179441; IMP PMID:15821130; IMP PMID:9593122
- IRC21 (Irc21p): involved in, HMP PMID:16121259
- NPR2 (nitrogen permease regulating protein NPR2): involved in, IMP PMID:12869630
- PDR15 (ATP-binding cassette multidrug transporter PDR15): involved in, IMP PMID:17881724
- PDR16 (phosphatidylinositol transporter): involved in, IGI with PDR17 PMID:9890948; IEA
- PDR17 (phosphatidylinositol transporter): involved in, IGI with PDR16 PMID:9890948; IEA
- PDR18 (ATP-binding cassette multidrug transporter PDR18): involved in, IMP PMID:21831043
- PDR5 (ATP-binding cassette multidrug transporter PDR5): involved in, IMP PMID:17881724
- RDR1 (Rdr1p): involved in, IMP PMID:11882665; IBA
- RDS1 (Rds1p): involved in, IMP PMID:11943786
- RDS3 (U2 snRNP complex subunit RDS3): involved in, IMP PMID:11943786
- ROD1 (Rod1p): involved in, IMP PMID:12163175
- SKY1 (serine/threonine protein kinase SKY1): involved in, IMP PMID:11585720
- SLI1 (N-acetyltransferase): involved in, IDA PMID:15025559
- TDA5 (Tda5p): involved in, HMP PMID:16121259

Further genes annotated to more specific terms (9):
- BDS1 (sulfuric ester hydrolase)
- DDI2 (cyanamide hydratase)
- DDI3 (cyanamide hydratase)
- ECM38 (gamma-glutamyltransferase)
- FZF1 (Fzf1p)
- PDR1 (drug-responsive transcription factor PDR1)
- PDR3 (drug-responsive transcription factor PDR3)
- POT1 (acetyl-CoA C-acyltransferase)
- RDS2 (gluconeogenesis transcription factor RDS2)
